Phenotype GeneRIF
Organism: Danio rerio
Source: FishEnrichr
Each entry lists genes linked to the term through PubMed papers that mention both.

hindbrain structural organization: gbx2, brd2a, rfng, sgca, rac3b
hindbrain tangential cell migration: cxcr4b, vangl2, gnrh3, cxcr7, rest, prickle1b
histone methylation: nes, spi1b, fbl, kdm6ba, ezh2, kdm6bb
hypothalamus cell differentiation: pth4, shha, rax, lef1, spred2b
hypothalamus gonadotrophin-releasing hormone neuron development: cxcr4b, cxcl12a, nsfa, nsmfb, hcrt, gnrh3
immature eye: vps18, neurod1, gap43, obscna, hsf1, hsp70.3
inner ear auditory receptor cell differentiation: dre-mir-183, kremen1, myo7aa, her4.2, sox3, sox2, prnpa, kdm1a
inner ear development: dre-mir-183, itga8, sox3, pcdh15a, sox2, lrp5, fgf4
inner ear morphogenesis: dre-mir-183, itga8, emx2, pcdh15a, sox3, sox2
integrin biosynthetic process: itga8, vclb, ptk2ab, 192346, pcdh15a, egfl6, vcla, svep1
integument ionocyte: 192346, grhl1, rhbg, oxt, slc12a10.2, clcn2c, foxi3a
intermediate mesodermal cell differentiation: jak2a, stat5a, socs1a, csrnp1a, tbx16
interpeduncular nucleus tegmentum: kiss2, gpr151, kiss1ra, kiss1
intersegmental lymph vessel: flt4, vegfc, syk, zap70, rasgrp4, dll4, svep1, vegfd
intersegmental vessel: vegfaa, ftr82, tmem230a, prdx1, dll4, svep1
intestinal epithelial cell differentiation: cdx1b, agr2, fgfr2, klf4, prl, sec13, ascl1a
intestinal lipid absorption: fabp2, onecut1, mttp, vps33b, nr1h3, fabp1b.1, vps51
intracellular cholesterol transport: cav1, slco1d1, amfra, nr1h3, npc1
intrahepatic bile duct epithelial cell: vps18, id2a, shbg, trappc11, nf2b, cldn15lb, cdk5
ion homeostasis: pth4, hif1ab, prdx1, piezo1, cyp2aa9
kidney epithelial cell: vclb, tp53, tmem230a, hsf4, vcla, srgap2, dll4, brca2
lamina densa: scarb2a, shha, col4a5, col4a6, npnta, lama1
lateral line development: vgll4a, cxcl12a, vgll4b, vgll4l, snai1b
lateral line ganglion: mmp25b, fgf3, fgf10a, clrn1, nptx2a, prune2, kcnn1b
lateral line nerve: klf6a, cdkn1bb, sox2, gle1, prnpa, nptx2a, klf7a
lateral mesoderm development: wnt8a, gdf3, nr2f1b, aqp8a.1, osr1, dyrk2, hand2, ndr1
lateral semicircular canal: atp1b3a, bmp4, atp2b1a, ildr1b, tmie, slc26a2, mif
lateral semicircular canal development: atp1b3a, bmp4, atp2b1a, ildr1b, tmie, slc26a2, mif
lens capsule: fn1a, ptk2ab, gfap, p4ha2, itga5
lens placode: sox21a, gfap, foxe3, pitx3
leucine metabolic process: abcb10, lurap1, dvl2, lrrk2, adgra2, gper1, gbf1
leukocyte chemotaxis: gnb1a, trim9, cxcr3.1, cxcl18b, cxcr2, cxcl11.1
leukocyte differentiation: cebpa, ptenb, fam49a, ndrg1b, rac2, cd79a
lipid localization: fabp2, cav1, olfm1a, olfm1b, hs1bp3, fabp1b.1
lipid phosphatase activity: ptenb, ocrl, ptena, synj1
liver and biliary system: jag2b, jag1b, id2a, tomm22, cdk5
locus coeruleus: tfap2a, npy, pitx3, nr4a2b, lmx1bb
lymph vessel: flt4, cxcl12a, vegfc, svep1, mir126a
lymph vessel development: flt4, cxcl12a, vegfc, mir126a
lymph vessel morphogenesis: mir126a, mafba, ccbe1, svep1, vegfc
